# COVID 19 structural coverage map

Organism: Homo sapiens
Source: Harmonizome dataset WikiPathways Pathways 2024
Set type: pathway
Association: protein-pathway associations from curated pathways
Measurement: association by literature curation

Genes (26):
MACROH2A2, AQR, GDAP2, NLRP12, IGHMBP2, PALS1, MRM2, UBA52, MACROH2A1, MACROD1, UPF1, ISG15, SLC6A19, PARP14, NRP1, UBB, TOMM70, PARP9, APOA1, TAB1, ACE2, UPF2, PAIP1, CMTR1, MACROD2,
UBC

Link: https://www.wikipathways.org/pathways/WP5145.html
